dynein light intermediate chain binding
Rattus norvegicus, Gene Ontology annotations

Binding to a light intermediate chain of the dynein complex.

Identifier: GO:0051959
Parent terms: is a protein binding
Aspect: molecular function
Evidence codes: IBA biological aspect of ancestor; IEA electronic annotation; IPI physical interaction; ISO sequence orthology; ISS sequence or structural similarity

Genes annotated directly (6):
- Dnah10 (dynein, axonemal, heavy chain 10): enables, IEA
- Dnah14 (dynein axonemal heavy chain 14): enables, IEA
- Dnah3 (dynein, axonemal, heavy chain 3): enables, IEA
- Dync1h1 (dynein cytoplasmic 1 heavy chain 1): enables, IEA; IBA; ISO
- Dync2h1 (dynein cytoplasmic 2 heavy chain 1): enables, IPI with Dync2li1 PMID:12432068; IEA; IBA
- Rab11a (RAB11a, member RAS oncogene family): enables, ISS; IEA; ISO

Genes annotated directly: enables, IBA (7):
Ccdc88b Ccdc88c Hook1 Hook2 Hook3 Rilpl1 Rilpl2

Genes annotated directly: enables, ISO (4):
- Bicd2 (BICD cargo adaptor 2)
- Nme4 (NME/NM23 nucleoside diphosphate kinase 4)
- Rilp (Rab interacting lysosomal protein)
- Rab11fip3 (RAB11 family interacting protein 3)

Genes annotated directly: enables, IEA; IBA (11):
- Dnah1 (dynein, axonemal, heavy chain 1)
- Dnah11 (dynein, axonemal, heavy chain 11)
- Dnah12 (dynein, axonemal, heavy chain 12)
- Dnah17 (dynein, axonemal, heavy chain 17)
- Dnah2 (dynein, axonemal, heavy chain 2)
- Dnah5 (dynein, axonemal, heavy chain 5)
- Dnah6 (dynein, axonemal, heavy chain 6)
- Dnah7 (dynein, axonemal, heavy chain 7)
- Dnah8 (dynein, axonemal, heavy chain 8)
- Dnah9 (dynein, axonemal, heavy chain 9)
- Dnhd1 (dynein heavy chain domain 1)
